SLX4IP (Homo sapiens): relations recorded in curated interaction databases

SLX4IP interacts with AJUBA (BioGRID) [PMID 31495888, 33961781]; APBA2 (BioGRID) [PMID 31495888]; ATG3 (IntAct) [PMID 19596235]; ATG4B (IntAct) [PMID 19596235]; BLTP2 (BioGRID) [PMID 31495888]; BRCA1 (IntAct/BioGRID) [PMID 29656893]; C11orf98 (BioGRID) [PMID 31495888]; COP1 (BioGRID) [PMID 37689310]; COPS7A (IntAct/BioGRID) [PMID 19596235]; CUL1 (IntAct/BioGRID) [PMID 19596235]; DLD (IntAct/BioGRID) [PMID 26186194, 28514442, 33961781]; ERCC1 (IntAct/BioGRID) [PMID 26186194, 28514442, 31495888]; ERCC4 (IntAct/BioGRID) [PMID 19596235, 31495888]; ESR2 (BioGRID) [PMID 29509190]; FANCD2 (BioGRID) [PMID 31180492]; FBLN5 (BioGRID) [PMID 33961781]; FBXW4 (IntAct/BioGRID) [PMID 19596235]; FEM1A (BioGRID) [PMID 33961781]; FOS (BIND) [PMID 16023595]; GABARAP (IntAct) [PMID 19596235]; GABARAPL1 (IntAct) [PMID 19596235]; GORASP1 (IntAct/BioGRID) [PMID 28514442, 33961781]; GPRASP2 (BioGRID) [PMID 31495888]; H1-5 (BioGRID) [PMID 31495888]; HEPH (BioGRID) [PMID 31495888].
SLX4IP interacts with HNF4A (IntAct/BioGRID) [PMID 35140242]; HNRNPL (BioGRID) [PMID 28611215]; IFI30 (IntAct/BioGRID) [PMID 26186194, 28514442, 33961781]; IFNGR1 (BioGRID) [PMID 31495888]; JUN (BIND) [PMID 16023595]; KRT34 (BioGRID) [PMID 33961781]; KRT4 (IntAct) [PMID 19596235]; LRP4 (BioGRID) [PMID 31495888]; MAP6 (BioGRID) [PMID 31495888]; MAPK14 (IntAct/BioGRID) [PMID 26186194, 28514442, 33961781]; MDC1 (IntAct/BioGRID) [PMID 29656893]; MUS81 (BioGRID) [PMID 31495888]; PAGR1 (IntAct/BioGRID) [PMID 19596235]; PARP1 (BioGRID) [PMID 34187905]; PASK (BioGRID) [PMID 31495888]; PDCD2L (IntAct/BioGRID) [PMID 26186194, 28514442, 33961781]; PDE2A (BioGRID) [PMID 31495888]; PLK1 (IntAct/BioGRID) [PMID 19596235, 32707033]; PML (BioGRID) [PMID 34795231]; POT1 (BioGRID) [PMID 34187905]; RNASEH1 (IntAct) [PMID 19596235]; RNF20 (IntAct/BioGRID) [PMID 19596235]; RNH1 (BioGRID) [PMID 19596235]; RPA1 (BioGRID) [PMID 34187905]; RPN1 (IntAct/BioGRID) [PMID 19596235].
SLX4IP interacts with SLX1A (IntAct/BioGRID) [PMID 19596235]; SLX1B (IntAct/BioGRID) [PMID 19596235]; SLX4 (IntAct/BioGRID) [PMID 19596235, 22902628, 31495888, 32398829, 37071664]; SORL1 (BioGRID) [PMID 31495888]; STK4 (IntAct/BioGRID) [PMID 19596235]; SUMO2 (BioGRID) [PMID 19394292, 25533185]; SYNE1 (BioGRID) [PMID 19596235]; SYNE2 (IntAct/BioGRID) [PMID 19596235]; TACSTD2 (BioGRID) [PMID 31495888]; TARBP2 (BioGRID) [PMID 31495888]; TERF1 (BioGRID) [PMID 34187905]; TERF2 (BioGRID) [PMID 34187905]; TERF2IP (BioGRID) [PMID 34187905]; TINF2 (BioGRID) [PMID 34187905]; TP53BP1 (IntAct/BioGRID) [PMID 29656893]; TRIM26 (BioGRID) [PMID 31495888]; XRCC5 (BioGRID) [PMID 34187905]; XRCC6 (BioGRID) [PMID 34187905]; YTHDC1 (BioGRID) [PMID 34048709]; ZDHHC11B (BioGRID) [PMID 31495888].